Cdk9 Inhibitor II
Homo sapiens, DSigDB

Evidence: Therapeutic Target Database

Inhibitor (20):
- CSNK2A1 (casein kinase 2 alpha 1)
- CCNA2 (cyclin A2)
- AKT1 (AKT serine/threonine kinase 1)
- PRKAR2B (protein kinase cAMP-dependent type II regulatory subunit beta)
- RPS6KB1 (ribosomal protein S6 kinase B1)
- CDK9 (cyclin dependent kinase 9)
- AKT3 (AKT serine/threonine kinase 3)
- PCNA (proliferating cell nuclear antigen)
- GSK3B (glycogen synthase kinase 3 beta)
- MAPK1 (mitogen-activated protein kinase 1)
- CDK4 (cyclin dependent kinase 4)
- PRKACA (protein kinase cAMP-activated catalytic subunit alpha)
- CHEK1 (checkpoint kinase 1)
- ABL2 (ABL proto-oncogene 2, non-receptor tyrosine kinase)
- AKT2 (AKT serine/threonine kinase 2)
- MAPK14 (mitogen-activated protein kinase 14)
- CDK2 (cyclin dependent kinase 2)
- CCNE1 (cyclin E1)
- CCND1 (cyclin D1)
- ABL1 (ABL proto-oncogene 1, non-receptor tyrosine kinase)
